Organism: Homo sapiens
Source: Enrichr library Orphanet Augmented 2021
Set type: genes associated with a disease
Resource: http://www.orphadata.org/

Genes (106):
- RGL1 (ral guanine nucleotide dissociation stimulator like 1)
- POSTN (periostin)
- COL6A3 (collagen type VI alpha 3 chain)
- SH3PXD2B (SH3 and PX domains 2B)
- BMPR2 (bone morphogenetic protein receptor type 2)
- MEOX2 (mesenchyme homeobox 2)
- EDNRB (endothelin receptor type B)
- CCL2 (C-C motif chemokine ligand 2)
- FMNL3 (formin like 3)
- LTBP2 (latent transforming growth factor beta binding protein 2)
- ADGRL4 (adhesion G protein-coupled receptor L4)
- OLFML3 (olfactomedin like 3)
- FNDC3B (fibronectin type III domain containing 3B)
- VWF (von Willebrand factor)
- PLAU (plasminogen activator, urokinase)
- DLL4 (delta like canonical Notch ligand 4)
- SRPX2 (sushi repeat containing protein X-linked 2)
- PHLDB1 (pleckstrin homology like domain family B member 1)
- PRRX1 (paired related homeobox 1)
- TNS2 (tensin 2)
- HMCN1 (hemicentin 1)
- RRBP1 (ribosome binding protein 1)
- MMP19 (matrix metallopeptidase 19)
- MEDAG (mesenteric estrogen dependent adipogenesis)
- SNX33 (sorting nexin 33)
- ANGPTL2 (angiopoietin like 2)
- SHROOM4 (shroom family member 4)
- EOGT (EGF domain specific O-linked N-acetylglucosamine transferase)
- RHOJ (ras homolog family member J)
- MRC2 (mannose receptor C-type 2)
- TEK (TEK receptor tyrosine kinase)
- HTRA3 (HtrA serine peptidase 3)
- NID1 (nidogen 1)
- RBPJ (recombination signal binding protein for immunoglobulin kappa J region)
- CALCRL (calcitonin receptor like receptor)
- DDR2 (discoidin domain receptor tyrosine kinase 2)
- EFEMP2 (EGF-like fibulin extracellular matrix protein 2)
- ADGRF5 (adhesion G protein-coupled receptor F5)
- COL15A1 (collagen type XV alpha 1 chain)
- ITGAV (integrin subunit alpha V)
- CAVIN3 (caveolae associated protein 3)
- MMRN2 (multimerin 2)
- TAGLN (transgelin)
- HSPG2 (heparan sulfate proteoglycan 2)
- SPRED1 (sprouty related EVH1 domain containing 1)
- EVC (EvC ciliary complex subunit 1)
- ROBO4 (roundabout guidance receptor 4)
- PCDH18 (protocadherin 18)
- JAG1 (jagged canonical Notch ligand 1)
- FGD5 (FYVE, RhoGEF and PH domain containing 5)
- LAMA2 (laminin subunit alpha 2)
- COL1A2 (collagen type I alpha 2 chain)
- FILIP1L (filamin A interacting protein 1 like)
- COL4A1 (collagen type IV alpha 1 chain)
- FN1 (fibronectin 1)
- STARD13 (StAR related lipid transfer domain containing 13)
- LRRC32 (leucine rich repeat containing 32)
- MAP4 (microtubule associated protein 4)
- ARHGEF15 (Rho guanine nucleotide exchange factor 15)
- MMP2 (matrix metallopeptidase 2)
- JCAD (junctional cadherin 5 associated)
- COL1A1 (collagen type I alpha 1 chain)
- ARHGAP31 (Rho GTPase activating protein 31)
- HEG1 (heart development protein with EGF like domains 1)
- TIE1 (tyrosine kinase with immunoglobulin like and EGF like domains 1)
- NOTCH1 (notch receptor 1)
- ENG (endoglin)
- COL6A1 (collagen type VI alpha 1 chain)
- OLFML2B (olfactomedin like 2B)
- FRMD4A (FERM domain containing 4A)
- EPAS1 (endothelial PAS domain protein 1)
- EMP1 (epithelial membrane protein 1)
- ACVRL1 (activin A receptor like type 1)
- PDLIM4 (PDZ and LIM domain 4)
- DOCK6 (dedicator of cytokinesis 6)
- PCDHGB7 (protocadherin gamma subfamily B, 7)
- LAMA4 (laminin subunit alpha 4)
- NRP2 (neuropilin 2)
- COL3A1 (collagen type III alpha 1 chain)
- CAVIN1 (caveolae associated protein 1)
- PLAT (plasminogen activator, tissue type)
- GAS6 (growth arrest specific 6)
- CTSK (cathepsin K)
- CTTNBP2NL (CTTNBP2 N-terminal like)
- CLEC14A (C-type lectin domain containing 14A)
- ADGRA2 (adhesion G protein-coupled receptor A2)
- PLXND1 (plexin D1)
- PCDHGA12 (protocadherin gamma subfamily A, 12)
- KDR (kinase insert domain receptor)
- SLC12A4 (solute carrier family 12 member 4)
- SSC5D (scavenger receptor cysteine rich family member with 5 domains)
- CDH5 (cadherin 5)
- C1QTNF5 (C1q and TNF related 5)
- THBS2 (thrombospondin 2)
- RBMS2 (RNA binding motif single stranded interacting protein 2)
- ECSCR (endothelial cell surface expressed chemotaxis and apoptosis regulator)
- COL4A2 (collagen type IV alpha 2 chain)
- DCHS1 (dachsous cadherin-related 1)
- BGN (biglycan)
- SASH1 (SAM and SH3 domain containing 1)
- CSPG4 (chondroitin sulfate proteoglycan 4)
- FLT1 (fms related receptor tyrosine kinase 1)
- COL6A2 (collagen type VI alpha 2 chain)
- FBN1 (fibrillin 1)
- MMP14 (matrix metallopeptidase 14)
- SRPX (sushi repeat containing protein X-linked)

Set: Adams-Oliver syndrome ORPHA:974
